Organism: Candidozyma auris
Source: Gene Ontology annotations
Aspect: cellular component
Evidence codes: IEA electronic annotation

Genes annotated directly (2):
- B9J08_004339: located in, IEA
- GLC7 (type 1 serine/threonine-protein phosphatase catalytic subunit GLC7): located in, IEA

GO term: cell cortex of non-growing cell tip
The region directly beneath the plasma membrane at the cell tip at which no growth takes place.
Identifier: GO:0140472
Parent terms: is a cell cortex of cell tip; part of non-growing cell tip
